Organism: Mus musculus
Source: miEAA, GO Annotations indirect mature

microRNAs (127):
- mmu-let-7b-5p
- mmu-let-7e-5p
- mmu-let-7i-5p
- mmu-miR-100-5p
- mmu-miR-101a-3p
- mmu-miR-101b-3p
- mmu-miR-106a-5p
- mmu-miR-107-3p
- mmu-miR-1187
- mmu-miR-1192
- mmu-miR-122-5p
- mmu-miR-124-3p
- mmu-miR-124-5p
- mmu-miR-129-1-3p
- mmu-miR-129-2-3p
- mmu-miR-129-5p
- mmu-miR-140-5p
- mmu-miR-142a-5p
- mmu-miR-143-3p
- mmu-miR-144-3p
- mmu-miR-145a-5p
- mmu-miR-149-5p
- mmu-miR-150-5p
- mmu-miR-154-5p
- mmu-miR-155-5p
- mmu-miR-15a-5p
- mmu-miR-17-3p
- mmu-miR-17-5p
- mmu-miR-181a-5p
- mmu-miR-181b-1-3p
- mmu-miR-181b-5p
- mmu-miR-181c-5p
- mmu-miR-181d-5p
- mmu-miR-1843a-5p
- mmu-miR-1843b-5p
- mmu-miR-1896
- mmu-miR-1897-5p
- mmu-miR-193a-3p
- mmu-miR-193b-3p
- mmu-miR-1971
- mmu-miR-1981-5p
- mmu-miR-199a-5p
- mmu-miR-19b-3p
- mmu-miR-202-3p
- mmu-miR-202-5p
- mmu-miR-20b-5p
- mmu-miR-210-3p
- mmu-miR-217-5p
- mmu-miR-223-3p
- mmu-miR-23a-3p
- mmu-miR-24-3p
- mmu-miR-26a-5p
- mmu-miR-26b-5p
- mmu-miR-27a-3p
- mmu-miR-290a-5p
- mmu-miR-292a-5p
- mmu-miR-297a-5p
- mmu-miR-29a-3p
- mmu-miR-29b-1-5p
- mmu-miR-29b-3p
- mmu-miR-301b-3p
- mmu-miR-3057-5p
- mmu-miR-3064-5p
- mmu-miR-3065-5p
- mmu-miR-3066-5p
- mmu-miR-3085-3p
- mmu-miR-3090-3p
- mmu-miR-31-5p
- mmu-miR-3102-3p
- mmu-miR-3105-3p
- mmu-miR-329-3p
- mmu-miR-335-3p
- mmu-miR-338-3p
- mmu-miR-339-5p
- mmu-miR-340-5p
- mmu-miR-343
- mmu-miR-344d-3p
- mmu-miR-344e-3p
- mmu-miR-3470a
- mmu-miR-3473c
- mmu-miR-34b-5p
- mmu-miR-362-3p
- mmu-miR-362-5p
- mmu-miR-369-3p
- mmu-miR-374b-5p
- mmu-miR-377-3p
- mmu-miR-378b
- mmu-miR-410-3p
- mmu-miR-425-5p
- mmu-miR-434-3p
- mmu-miR-453
- mmu-miR-466a-5p
- mmu-miR-466d-5p
- mmu-miR-466e-5p
- mmu-miR-466f-3p
- mmu-miR-466i-5p
- mmu-miR-466k
- mmu-miR-466l-5p
- mmu-miR-466p-5p
- mmu-miR-494-3p
- mmu-miR-495-3p
- mmu-miR-501-5p
- mmu-miR-504-5p
- mmu-miR-5101
- mmu-miR-5103
- mmu-miR-5127
- mmu-miR-532-3p
- mmu-miR-541-5p
- mmu-miR-546
- mmu-miR-590-3p
- mmu-miR-592-5p
- mmu-miR-665-3p
- mmu-miR-669n
- mmu-miR-687
- mmu-miR-688
- mmu-miR-703
- mmu-miR-706
- mmu-miR-712-5p
- mmu-miR-758-3p
- mmu-miR-764-3p
- mmu-miR-7a-5p
- mmu-miR-7b-5p
- mmu-miR-871-5p
- mmu-miR-878-3p
- mmu-miR-9-5p
- mmu-miR-99a-5p
- mmu-miR-99b-5p

microRNA set: bone mineralization (GO:0030282)
